Pathway: FasL mediated signaling pathway
Species: Rattus norvegicus
Database: Rat Genome Database Pathway Ontology annotations
Description: Fas ligand binding to its receptor triggers a conformational change that allows the receptor to assemble a signaling complex known as DISC, followed by recruitment of pro-caspase-8 and activation of caspase-3 and -7. It is believed that Fas-mediated signaling to elicit apoptosis follows two routes.
Identifier: PW:0000681
Parent terms: is a extrinsic apoptotic pathway; is a tumor necrosis factor superfamily mediated signaling pathway
Evidence codes: IEP expression pattern; IMP mutant phenotype; ISO sequence orthology

Genes annotated directly (8):
- Bid (BH3 interacting domain death agonist): IEP PMID:18090083; ISO from PID; ISO PMID:19239902
- Casp7 (caspase 7): ISO PMID:19239902
- Casp3 (caspase 3): ISO from PID; ISO PMID:19239902
- Fas (Fas cell surface death receptor): IEP PMID:18090083; IEP PMID:19107989; ISO from PID; 1 more
- Cflar (CASP8 and FADD-like apoptosis regulator): IEP PMID:19107989; ISO from PID; ISO PMID:19239902
- Casp8 (caspase 8): IMP PMID:18090083; ISO from PID; ISO PMID:19239902
- Faslg (Fas ligand): IEP PMID:18090083; ISO from PID; ISO PMID:19239902
- Fadd (Fas associated via death domain): ISO from PID; ISO PMID:19239902

Genes annotated directly: ISO from PID (30):
- Akt1 (AKT serine/threonine kinase 1)
- Birc2 (baculoviral IAP repeat-containing 2)
- Birc3 (baculoviral IAP repeat-containing 3)
- Btk (Bruton tyrosine kinase)
- Chuk (component of inhibitor of nuclear factor kappa B kinase complex)
- Cltc (clathrin heavy chain)
- Ezr (ezrin)
- Faim2 (Fas apoptotic inhibitory molecule 2)
- Ikbkb (inhibitor of nuclear factor kappa B kinase subunit beta)
- Ikbkg (inhibitor of nuclear factor kappa B kinase regulatory subunit gamma)
- Map2k6 (mitogen-activated protein kinase kinase 6)
- Map2k7 (mitogen activated protein kinase kinase 7)
- Map3k1 (mitogen-activated protein kinase kinase kinase 1)
- Mapk10 (mitogen activated protein kinase 10)
- Mapk11 (mitogen-activated protein kinase 11)
- Mapk14 (mitogen activated protein kinase 14)
- Mapk8 (mitogen-activated protein kinase 8)
- Mapk9 (mitogen-activated protein kinase 9)
- Pdpk1 (3-phosphoinositide dependent protein kinase-1)
- Pik3ca (phosphatidylinositol-4,5-bisphosphate 3-kinase, catalytic subunit alpha)
- Pik3cb (phosphatidylinositol-4,5-bisphosphate 3-kinase, catalytic subunit beta)
- Pik3cd (phosphatidylinositol-4,5-bisphosphate 3-kinase, catalytic subunit delta)
- Pik3r1 (phosphoinositide-3-kinase regulatory subunit 1)
- Pik3r2 (phosphoinositide-3-kinase regulatory subunit 2)
- Pik3r3 (phosphoinositide-3-kinase regulatory subunit 3)
- Rfc1 (replication factor C subunit 1)
- Ripk1 (receptor interacting serine/threonine kinase 1)
- Smpd1 (sphingomyelin phosphodiesterase 1)
- Src (SRC proto-oncogene, non-receptor tyrosine kinase)
- Syk (spleen associated tyrosine kinase)
